Organism: Homo sapiens
Source: Rat Genome Database disease ontology annotations
Evidence codes: IAGP association of genotype and phenotype

Genes annotated directly (1):
- PHKA2 (phosphorylase kinase regulatory subunit alpha 2): IAGP from ClinVar PMID:10330341; IAGP from ClinVar PMID:17576681; IAGP from ClinVar PMID:17689125; 2 more

Further genes annotated to more specific terms (3):
- PHKA1 (phosphorylase kinase regulatory subunit alpha 1)
- PHKB (phosphorylase kinase regulatory subunit beta)
- PHKG2 (phosphorylase kinase catalytic subunit gamma 2)

Disease: glycogen storage disease IX
A glycogen storage disease characterized by deficiency of phosphorylase kinase (PhK) activity.
Identifier: DOID:0050594
Synonyms: glycogenosis 8; glycogenosis type IX; glycogenosis type VIII; glycogen storage disease 8; glycogen storage disease 9; glycogen storage disease type VIII
Parent terms: is a familial hyperlipidemia; is a glycogen storage disease; is a liver disease; is a Muscle Hypotonia; is a Growth Disorders
Child terms with annotated genes: glycogen storage disease IXD (2); glycogen storage disease IXB (1); glycogen storage disease IXa1 (1); glycogen storage disease IXC (1)
